Regulon: AT5G59990 binding targets
Species: Arabidopsis thaliana
Database: Plant Cistrome DAP-seq (O'Malley et al. 2016)
Family: C2C2COlike
Product: CCT motif family protein
GEO sample: GSM1925162
Assay: DAP-seq on PCR-amplified, unmethylated leaf genomic DNA
Peaks: 427
Target rule: peak summit from 1,000 bp upstream to 200 bp downstream of the gene start

Genes with a peak near their start (211):
AT5G16990, AT1G64460, SOM, POR C, SPP2, MIR156h, AT4G30660, AT1G77560, AT2G22942, ARF11, AT1G44080, AT2G33180, AT5G07150, AT1G77550, AT5G02670, PRF5, AT3G12100, EMB2786, AT1G11210, AT2G01023, HAI1, AT2G19460, AT5G01215, AT1G11230, SOUL-1,
ICK1, AT2G08986, AT4G22580, AT3G52330, AT4G21880, AT4G40070, AT5G55840, IAA1, SCE1, AT2G01010, GR-RBP6, AT1G22470, AT4G40065, AT2G22180, PWD, CPA, cPT1, AT4G21870, AT1G02600, PP2CA, AT5G38010, AT3G17160, G4, AT5G65300, WEE1,
AT4G39955, AT5G40570, ARLA1C, AT1G66250, AT4G36945, AT5G66816, OBE1, AT4G22240, DGD1, RID3, AT3G62260, AT5G52550, AT1G12500, AT4G13790, AT5G52552, AT4G32620, AT2G40010, AT4G01180, AT2G35470, AT1G69900, AT4G36648, CSLD5, AT3G15770, AT2G16586, AT3G53990,
GRF11, AT3G43110, NRPB7, CARAB-AK-LYS, AT4G09649, AT3G30845, AT3G05545, HIS4, POK2, AT5G58750, MGP1, AT5G35540, AT5G10340, AT5G01030, LQY1, SAHH2, AT4G22758, MDAR1, AT5G15008, ASN3, AT1G14890, RAB8, SNZ, PAB1, AT1G13820,
AT5G27550, AT1G11185, TIM44-1, PEX11C, AT1G71950, PMD2, AT5G67488, AT1G02813, AT1G60380, PUB38, USP, AT5G58740, AT5G10650, ACT11, ATPD, ASG5, CYCA1;1, ASG2, STP7, AT3G54500, AT2G09838, AT1G02965, AT5G21960, AT3G46450, AT1G77570,
HMGB4, AT3G48510, AT1G64618, AT2G22940, AT2G36090, AT1G02305, AT5G51300, SMO1-2, PK3, HVA22G, AT4G36660, AT2G31820, GR-RBP3, AT2G35480, STOP1, CRR21, ECT3, AT2G40020, MYB3R-4, GH3.3, AT5G51570, BT4, AT4G32610, TOC1, AT1G34770,
SARD1, ICK5, AT1G15870, AT1G59690, ABCG25, HAI2, AT2G01610, NTRC, AT3G09975, NIMIN-2, AT1G02590, LGT9, AT1G61260, AT2G01020, AT5G47330, AT2G09388, AT3G17155, AT2G46600, APL4, CMPG2, AT1G44790, AK-HSDH I, AT2G01021, ROPGEF1, HOG1,
AT5G63940, AT5G02680, AT5G22315, AT1G29160, AT4G23770, AT5G42635, BAM1, AT4G04960, CYP71B34, AT5G59230, AT3G53611, MBD4, AT3G41979, AT3G48480, EMB2261, AT1G23205, RS2Z32, FAH1, GSA2, AT5G59020, AT4G03965, AT1G02816, SK13, AT2G46630, MIZ1,
AT1G66245, AT3G44050, DAD1, AT3G01311, AT5G19970, ATG8F, ACHT4, AT3G25410, CYCP4;3, AT1G62370, AT4G02055
